Organism: Canis lupus familiaris
Source: Gene Ontology annotations
Aspect: biological process
Further genes annotated only to more specific terms: 616
Evidence codes: IBA biological aspect of ancestor; IEA electronic annotation; ISS sequence or structural similarity; TAS traceable author statement

Genes annotated directly (7):
- ACTBL2 (actin beta like 2): involved in, IBA
- ACTG1 (actin gamma 1): involved in, IBA
- ACTL8 (actin like 8): involved in, IBA
- LRATD1 (LRAT domain containing 1): involved in, IBA; IEA
- MAPK14 (mitogen-activated protein kinase 14): involved in, TAS PMID:9688607
- PHACTR1 (phosphatase and actin regulator 1): involved in, IBA; IEA
- RAC1 (Rac family small GTPase 1): involved in, ISS

Genes annotated directly: involved in, IEA (18):
- ABI1 (abl interactor 1)
- ABI2 (abl interactor 2)
- ABI3 (ABI family member 3)
- CD34 (CD34 molecule)
- DRC4 (dynein regulatory complex subunit 4)
- DRC7 (dynein regulatory complex subunit 7)
- ELMO1
- ELMO2
- ELMO3
- EPHA2 (EPH receptor A2)
- IER2 (immediate early response 2)
- ITGB4 (integrin subunit beta 4)
- MMP14 (matrix metallopeptidase 14)
- MMP16 (matrix metallopeptidase 16)
- PLEC (plectin)
- PTEN (phosphatase and tensin homolog)
- SCN11A (sodium voltage-gated channel alpha subunit 11)
- SRPX2 (sushi repeat containing protein X-linked 2)

GO term: cell motility
Any process involved in the controlled self-propelled movement of a cell that results in translocation of the cell from one place to another.
Identifier: GO:0048870
Synonyms: cell locomotion; movement of a cell
Parent terms: is a cellular process
Child terms with annotated genes: cilium or flagellum-dependent cell motility (130); cell migration (496); cell motility involved in cerebral cortex radial glia guided migration (4); cytoplasmic actin-based contraction involved in cell motility (1); actin polymerization-dependent cell motility (1); sperm motility (113)
